Organism: Rattus norvegicus
Source: Gene Ontology annotations
Aspect: biological process
Evidence codes: IDA direct assay; IMP mutant phenotype; ISO sequence orthology

Genes annotated directly (7):
- Tac1 (tachykinin, precursor 1): involved in, IDA PMID:19222484
- Pik3cg (phosphatidylinositol-4,5-bisphosphate 3-kinase, catalytic subunit gamma): involved in, IMP PMID:17526805
- Alox5ap (arachidonate 5-lipoxygenase activating protein): involved in, IMP PMID:20519143
- Mif (macrophage migration inhibitory factor): involved in, IMP PMID:16455830
- Aoc3 (amine oxidase, copper containing 3): involved in, IMP PMID:17993604
- Npy5r (neuropeptide Y receptor Y5): involved in, IMP PMID:12161018
- Klk1 (kallikrein 1): involved in, IMP PMID:17015177

Genes annotated directly: involved in, ISO (7):
C2cd4b, Il6, Bpifa1, Adam8, Mir92a1, C2cd4a, Mir92a2

Further genes annotated to more specific terms (25):
Btk, C3, Ccl5, Ccr5, Ccr7, Cnr1, Fcer1a, Fcer1g, Fcgr1a, Fcgr2a, Ffar2, Ffar3, Igg-2a, Igh-6, Il1b, LOC134481532, Park7, Pla2g4a, Ptger3, Ptgs2, RT1-A2, Tnf, Tnfrsf11a, Tnfsf11, Zp3

GO term: positive regulation of acute inflammatory response
Any process that activates or increases the frequency, rate, or extent of an acute inflammatory response.
Identifier: GO:0002675
Synonyms: up regulation of acute inflammatory response; up-regulation of acute inflammatory response; upregulation of acute inflammatory response
Parent terms: is a regulation of acute inflammatory response; is a positive regulation of inflammatory response
Regulates: positively regulates acute inflammatory response
Child terms with annotated genes: positive regulation of acute inflammatory response to antigenic stimulus (14); positive regulation of acute inflammatory response to non-antigenic stimulus (2); positive regulation of fever generation (10)
